Organism: Xenopus laevis
Source: Gene Ontology annotations
Aspect: biological process
Evidence codes: IEA electronic annotation; ISS sequence or structural similarity

Genes annotated directly (1):
- ankle2.L (ankyrin repeat and LEM domain containing 2 L homeolog): acts upstream of or within, IEA

Genes annotated directly: acts upstream of or within, ISS (4):
- chmp7.L (charged multivesicular body protein 7 L homeolog)
- chmp2a.L (charged multivesicular body protein 2A L homeolog)
- chmp4b.L (charged multivesicular body protein 4B L homeolog)
- spast.S (spastin S homeolog)

Further genes annotated to more specific terms (5):
- ppp1cc.L (protein phosphatase 1, catalytic subunit, gamma isozyme L homeolog)
- ppp1cc.S (protein phosphatase 1, catalytic subunit, gamma isozyme S homeolog)
- reep3.L (receptor accessory protein 3 L homeolog)
- reep3.S (receptor accessory protein 3 S homeolog)
- reep4.S (receptor accessory protein 4 S homeolog)

GO term: nuclear membrane reassembly
The reformation of the nuclear membranes following their breakdown in the context of a normal process.
Identifier: GO:0031468
Parent terms: is a membrane assembly; is a nuclear membrane organization
Child terms with annotated genes: mitotic nuclear membrane reassembly (5)
